# HNRNPR (heterogeneous nuclear ribonucleoprotein R)

Organism: Homo sapiens
Source: TFLink, small-scale evidence

Targets (1):
- ASCL1 (achaete-scute family bHLH transcription factor 1): inferred by curator [TRRUST]; PMID 25124043, 29087512
